Organism: Homo sapiens
Source: GeneSigDB
Tissue: Leukemia
Study organism: Human
Platform: miRNA Array
Source paper: PMID 18478077, Table2a1

Genes (16):
MIR328, MIR30D, MIR181C, MIR326, MIR374A, MIR331, MIR155, MIR181A1, MIR221, MIR181B2, MIR195, MIR142, MIR340, MIR324, MIR27A, MIR222

Signature: Leukemia_Dixon-McIver08_17genes
Table 2a. List of 17 miRNAs showing up regulated expression levels between leukaemia samples and normal bone marrow
